Disease: Progressive proximal muscle weakness
Species: Homo sapiens
Database: DisGeNET, all sources
UMLS: C1836156
Class: Finding

Score 0.1 to 0.3 (28):
CAV1 COL6A1 COL6A2 COL6A3 COL12A1 CRYAB DMD FOS MT-TE MT-TL1 MT-TL2 MT-TN MT-TS1 NEB PLEC PPARG TK2 DYSF MYOT AGPAT2 LDB3 BSCL2 ABHD5 RIF1 PNPLA2
TRAPPC11 ANO5 CAVIN1
